retina (part 5 of 9)
Mus musculus, Alliance of Genome Resources curated wild-type expression

Identifier: EMAPA:17168
Parent terms: part of eye; part of eye posterior segment
Child terms with annotated genes: embryonic fissure (4); intraretinal space (3); optic disc (16); neural retina (2455); retina epithelium (667); retina limiting lamina (6); retina blood vessel (20)
Aspect: anatomical structure
Further genes annotated only to more specific terms: 1128

Genes expressed here, continued:
- Dpysl5 (dihydropyrimidinase-like 5): (TS25, RNA in situ) PMID:10956643
- Dusp10: (TS22, RNA in situ) PMID:14681479
- Ctcfl: (TS22, RNA in situ) PMID:14681479
- Dusp12: (TS28, RNA in situ) PMID:16602821; (TS23, RNA in situ) PMID:16602821
- Col2a1: (TS19, immunohistochemistry) PMID:1879364; (TS25, RNA in situ) PMID:11527931; 1 more
- Sec23a: (TS23, RNA in situ) PMID:16602821; (TS28, RNA in situ) PMID:16602821
- Prmt3: (TS23, RNA in situ) PMID:16602821; (TS28, RNA in situ) PMID:16602821; 2 more
- Mpp3: (TS23, RNA in situ) PMID:21267068
- Bub1 (BUB1, mitotic checkpoint serine/threonine kinase): (TS23, RNA in situ) PMID:21267068; (TS22, RNA in situ) PMID:14681479
- Nkx2-2: (TS21, RNA in situ) PMID:15618518
- Mdk: (TS21, RNA in situ) PMID:1689730; (TS22, RNA in situ) PMID:14681479; 2 more
- Mfn2: (TS28, RT-PCR) PMID:30333037; (TS17, RNA in situ) PMID:29367651
- Marcksl1: (TS28, RNA in situ) PMID:16602821; (TS23, RNA in situ) PMID:16602821; 1 more
- Tmem131l (transmembrane 131 like): (TS22, RNA in situ) PMID:14681479; (TS22, RNA in situ) PMID:17953485
- Haus6: (TS22, RNA in situ) PMID:14681479
- Acin1: (TS27, RNA in situ) PMID:16033648; (TS28, RNA in situ) PMID:15226823; 1 more
- Cited4: (TS21, RNA in situ) PMID:15618518
- Mecp2: (TS23, RNA in situ) PMID:16602821; (TS22, RNA in situ) PMID:14681479; 1 more
- Rec8: (TS22, RNA in situ) PMID:14681479
- Htr5b (5-hydroxytryptamine (serotonin) receptor 5B): (TS23, RNA in situ) PMID:16602821; (TS28, RNA in situ) PMID:16602821
- Pax1: (TS21, RNA in situ) PMID:15618518
- Vamp2: (TS28, RNA in situ) PMID:16602821; (TS22, RNA in situ) PMID:14681479; 1 more
- Dach2: (TS20, RNA in situ) PMID:11287190; (TS17, RNA in situ) PMID:11287190
- Ece1: (TS25, RNA in situ) PMID:16110338
- Ap2m1: (TS22, RNA in situ) PMID:14681479
- Nsg1: (TS28, RNA in situ) PMID:16602821; (TS23, RNA in situ) PMID:16602821
- Nsd2: (TS22, RNA in situ) PMID:14681479
- Cyp1b1: (TS22, RNA in situ) PMID:14681479
- Tgfb2: (TS22, RNA in situ) PMID:11180952; (TS21, RNA in situ) PMID:11180952; 5 more
- Cdh12 (cadherin 12): (TS28, RNA in situ) PMID:25126785
- Slc27a1: (TS22, RNA in situ) PMID:14681479
- Trerf1: (TS23, RNA in situ) PMID:12556907
- Serpinf1 (serine (or cysteine) peptidase inhibitor, clade F, member 1): (TS17, immunohistochemistry) PMID:31028961; (TS23, RNA in situ) PMID:16602821; 1 more
- Prpf3: (TS21, RNA in situ) PMID:16033648; (TS28, western) PMID:21283520; 5 more
- Alkbh8: (TS21, RNA in situ) PMID:16033648
- Atp8a1: (TS22, RNA in situ) PMID:14681479; (TS28, knock-in reporter)
- Irx1 (Iroquois homeobox 1): (TS21, RNA in situ) PMID:15618518; (TS22, RNA in situ) PMID:14681479
- Eps8 (EGFR pathway substrate 8): (TS28, RNA in situ) PMID:16602821; (TS23, RNA in situ) PMID:16602821
- Crmp1: (TS24, RNA in situ) PMID:17444492; (TS27, RNA in situ) PMID:17444492; 1 more
- Chkb (choline kinase beta): (TS22, RNA in situ) PMID:14681479
- Crabp1: (TS20, immunohistochemistry) PMID:8393814; (TS28, RNA in situ) PMID:15226823; 2 more
- Zrsr2: (TS21, RNA in situ) PMID:16033648; (TS27, RNA in situ) PMID:16033648
- Supt16: (TS27, RNA in situ) PMID:15226823; (TS22, RNA in situ) PMID:14681479; 1 more
- Hoxc5: (TS28, RNA in situ) PMID:16602821; (TS23, RNA in situ) PMID:16602821
- Adam10: (TS28, RNA in situ) PMID:11032903
- Cenpt: (TS26, RNA in situ) PMID:15226823; (TS27, RNA in situ) PMID:15226823
- Pklr (pyruvate kinase liver and red blood cell): (TS22, RNA in situ) PMID:14681479
- Rest: (TS28, RNA in situ) PMID:16602821; (TS23, RNA in situ) PMID:16602821
- Lig1: (TS22, RNA in situ) PMID:14681479
- Suox: (TS22, RNA in situ) PMID:14681479
- Fmo3: (TS23, RNA in situ) PMID:16602821; (TS28, RNA in situ) PMID:16602821
- Prdx1 (peroxiredoxin 1): (TS22, RNA in situ) PMID:14681479
- Cd200r1: (TS23, RNA in situ) PMID:16602821; (TS28, RNA in situ) PMID:16602821
- Dnajb5: (TS23, RNA in situ) PMID:21267068
- Adgrl1: (TS28, RNA in situ) PMID:16602821; (TS23, RNA in situ) PMID:16602821
- Fgf2: (TS27, RT-PCR) PMID:11573950
- Gsx1: (TS27, RNA in situ) PMID:15618518; (TS21, RNA in situ) PMID:15618518; 1 more
- Lpl: (TS22, RNA in situ) PMID:14681479
- Ppp2r5c: (TS28, RT-PCR) PMID:18432318; (TS23, RNA in situ) PMID:16602821; 2 more
- Prmt1: (TS27, RNA in situ) PMID:16033648; (TS21, RNA in situ) PMID:16033648
- Thrsp: (TS28, RNA in situ) PMID:16602821; (TS23, RNA in situ) PMID:16602821
- Gbe1: (TS22, RNA in situ) PMID:14681479
- Pik3r3: (TS22, RNA in situ) PMID:14681479
- Usp20: (TS28, RT-PCR) PMID:23341629
- Dyrk1a: (TS23, immunohistochemistry) PMID:9878567; (TS28, RNA in situ) PMID:16602821
- Crabp2: (TS23, RNA in situ) PMID:21267068
- Fgf10: (TS20, RNA in situ) PMID:19407009
- Hdac8: (TS28, western) PMID:30179675; (TS28, RT-PCR) PMID:30179675; 2 more
- Nell2: (TS21, RT-PCR) PMID:30333037; (TS22, RT-PCR) PMID:14973295
- Lhx8: (TS21, RNA in situ) PMID:15618518
- Gje1: (TS23, RNA in situ) PMID:18385072; (TS28, RT-PCR) PMID:18849090
- Nt5c2: (TS22, RNA in situ) PMID:14681479
- Uqcrc1: (TS22, RNA in situ) PMID:14681479
- Tnfsf10: (TS23, RNA in situ) PMID:16602821; (TS28, RNA in situ) PMID:16602821
- Acox1: (TS22, RNA in situ) PMID:14681479
- Sdc3: (TS28, RT-PCR) PMID:23341629
- Igfbp7: (TS20, RNA in situ) PMID:21835307; (TS21, RT-PCR) PMID:30333037
- Cdc45: (TS28, RNA in situ) PMID:16602821
- Dusp9: (TS22, RNA in situ) PMID:14681479
- Tmed4: (TS28, RNA in situ) PMID:16602821
- Nme2: (TS22, RNA in situ) PMID:14681479
- Ebf1: (TS27, RNA in situ) PMID:15618518; (TS22, RT-PCR) PMID:14973295; 4 more
- Strn: (TS28, RNA in situ) PMID:16602821
- Parp1: (TS22, RT-PCR) PMID:30166529; (TS28, immunohistochemistry) PMID:21705688; 10 more
- Fam193b (family with sequence similarity 193, member B): (TS28, RNA in situ) PMID:16602821; (TS23, RNA in situ) PMID:16602821
- Ptgds: (TS22, RNA in situ) PMID:14681479; (TS24, RNA in situ) PMID:15226823
- Rhob: (TS28, RT-PCR) PMID:17653061
- Cs: (TS22, RNA in situ) PMID:14681479
- Sv2a: (TS22, RNA in situ) PMID:14681479
- Ppp2r1a: (TS22, RNA in situ) PMID:14681479; (TS28, RT-PCR) PMID:18432318; 1 more
- Socs7: (TS28, RT-PCR) PMID:29361558; (TS27, RT-PCR) PMID:29361558; 2 more
- Dpf1: (TS23, RNA in situ) PMID:16602821
- Melk (maternal embryonic leucine zipper kinase): (TS22, RNA in situ) PMID:14681479
- Pi4ka (phosphatidylinositol 4-kinase alpha): (TS22, RNA in situ) PMID:14681479
- Mstn: (TS22, RT-PCR) PMID:14973295
- Lpar2: (TS28, RNA in situ) PMID:16602821; (TS23, RNA in situ) PMID:16602821
- Mir106b: (TS27, RT-PCR) PMID:17597072; (TS26, RT-PCR) PMID:17597072; 2 more
- Ccr4: (TS28, RNA in situ) PMID:16602821
- Ptprt: (TS22, RNA in situ) PMID:17953485; (TS22, RNA in situ) PMID:14681479
- Cnih2: (TS22, RNA in situ) PMID:14681479
- Abcb1a: (TS23, RNA in situ) PMID:16602821; (TS28, RNA in situ) PMID:16602821
- Tmod3: (TS22, RNA in situ) PMID:14681479
- Slc39a3: (TS22, RNA in situ) PMID:14681479
- Calm1: (TS28, RNA in situ) PMID:16602821; (TS22, RNA in situ) PMID:14681479
- Cxcl15: (TS23, RNA in situ) PMID:16602821; (TS28, RNA in situ) PMID:16602821
- Cdk5rap2: (TS23, RNA in situ) PMID:16602821; (TS28, RNA in situ) PMID:16602821
- Artn: (TS28, RNA in situ) PMID:16602821
- Fmr1: (TS23, RNA in situ) PMID:16602821; (TS28, RNA in situ) PMID:16602821; 2 more
- Hes1: (TS27, northern) PMID:8607991; (TS21, RT-PCR) PMID:18816825; 8 more
- Bnip3l: (TS23, RNA in situ) PMID:16602821; (TS22, RNA in situ) PMID:14681479; 2 more
- Bok: (TS28, RNA in situ) PMID:16602821
- Hoxa7: (TS27, RNA in situ) PMID:15618518
- Mtcl3 (MTCL family member 3): (TS22, RNA in situ) PMID:14681479
- Pinx1: (TS27, RNA in situ) PMID:16033648; (TS21, RNA in situ) PMID:16033648
- Inhbb: (TS28, RT-PCR) PMID:15163632
- Tyr: (TS28, RNA in situ) PMID:16602821; (TS28, RT-PCR) PMID:26876013; 1 more
- Elk3: (TS22, RNA in situ) PMID:14681479
- Abca1: (TS28, RT-PCR) PMID:19633360; (TS28, RT-PCR) PMID:23341629
- Glo1: (TS28, RNA in situ) PMID:16602821; (TS23, RNA in situ) PMID:16602821
- Nlrp3: (TS23, RNA in situ) PMID:16602821; (TS28, RNA in situ) PMID:16602821
- Hcrt: (TS28, RNA in situ) PMID:16602821; (TS23, RNA in situ) PMID:16602821
- Nr2e1: (TS23, RNA in situ) PMID:21267068; (TS21, RNA in situ) PMID:15618518; 2 more
- Prpf18: (TS21, RNA in situ) PMID:16033648; (TS27, RNA in situ) PMID:16033648
- Ptger4: (TS28, RNA in situ) PMID:16602821; (TS23, RNA in situ) PMID:16602821
- Defb11: (TS28, RNA in situ) PMID:16602821; (TS23, RNA in situ) PMID:16602821
- Hacl1: (TS28, RNA in situ) PMID:16602821; (TS23, RNA in situ) PMID:16602821
- Rbm28: (TS21, RNA in situ) PMID:16033648; (TS28, RT-PCR) PMID:23341629; 1 more
- Ppfia1: (TS23, RNA in situ) PMID:16602821; (TS28, RNA in situ) PMID:16602821
- Nfatc1: (TS28, RNA in situ) PMID:15226823
- Bbs4: (TS23, RNA in situ) PMID:16602821; (TS28, RNA in situ) PMID:16602821
- Pde6b: (TS28, RT-PCR) PMID:19805139; (TS28, RT-PCR) PMID:16868010; 2 more
- Arid1a: (TS21, RNA in situ) PMID:15618518; (TS27, RNA in situ) PMID:15618518; 1 more
- Plxna1: (TS28, RT-PCR) PMID:22505034; (TS27, immunohistochemistry) PMID:22505034; 10 more
- Msi2: (TS27, RNA in situ) PMID:16033648; (TS28, RNA in situ) PMID:16602821; 2 more
- Scg5: (TS26, RNA in situ) PMID:7824189
- Boc (BOC cell adhesion associated, oncogene regulated): (TS28, RNA in situ) PMID:16602821; (TS23, RNA in situ) PMID:16602821
- Hexb: (TS22, RNA in situ) PMID:14681479
- Kdelr1: (TS28, RNA in situ) PMID:15226823
- Atp5f1a: (TS22, RNA in situ) PMID:14681479
- Eomes: (TS23, RNA in situ) PMID:16602821; (TS22, RNA in situ) PMID:14681479; 2 more
- Tlcd2: (TS28, RNA in situ) PMID:15226823; (TS27, RNA in situ) PMID:15226823
- Boll: (TS21, RNA in situ) PMID:16033648; (TS27, RNA in situ) PMID:16033648
- 1700128F08Rik (RIKEN cDNA 1700128F08 gene): (TS21, RNA in situ) PMID:16033648; (TS27, RNA in situ) PMID:16033648
- Hmx3: (TS21, RNA in situ) PMID:15618518; (TS27, RNA in situ) PMID:15618518
- Syt1: (TS22, RNA in situ) PMID:14681479; (TS23, RNA in situ) PMID:21267068; 1 more
- Socs5 (suppressor of cytokine signaling 5): (TS28, RT-PCR) PMID:29361558; (TS27, RT-PCR) PMID:29361558; 2 more
- Tenm4: (TS21, RT-PCR) PMID:39195260
- Akr1e1: (TS24, RNA in situ) PMID:15226823; (TS28, RNA in situ) PMID:15226823; 3 more
- Ncoa2: (TS28, RNA in situ) PMID:16602821; (TS26, RT-PCR) PMID:21779340; 3 more
- Tctn2: (TS23, RNA in situ) PMID:16602821; (TS28, RNA in situ) PMID:16602821
- Khdrbs2 (KH domain containing, RNA binding, signal transduction associated 2): (TS21, RNA in situ) PMID:16033648; (TS27, RNA in situ) PMID:16033648
- Ca11: (TS22, RNA in situ) PMID:14681479
- Ssbp3: (TS28, RNA in situ) PMID:16602821
- Ca10: (TS22, RNA in situ) PMID:14681479
- Ttll11: (TS28, RT-PCR) PMID:23341629
- Psen2: (TS23, RNA in situ) PMID:16602821; (TS28, RT-PCR) PMID:23341629; 1 more
- Dvl1: (TS28, RNA in situ) PMID:15226823; (TS28, RNA in situ) PMID:16602821; 8 more
- Hdac10: (TS28, RT-PCR) PMID:28028172; (TS23, RNA in situ) PMID:16602821; 4 more
- Rbck1: (TS23, RNA in situ) PMID:16602821; (TS28, RNA in situ) PMID:16602821
- Atp5pd: (TS22, RNA in situ) PMID:14681479
- Rnf31: (TS25, RNA in situ) PMID:14678832
- Flt1: (TS28, RNA in situ) PMID:16602821
- Jam2: (TS22, RNA in situ) PMID:14681479
- Pink1: (TS22, RNA in situ) PMID:14681479; (TS28, RT-PCR) PMID:23341629
- Hey1 (hairy/enhancer-of-split related with YRPW motif 1): (TS17, RNA in situ) PMID:24148613
- Nkx1-2: (TS21, RNA in situ) PMID:15618518
- Nckap5l (NCK-associated protein 5-like): (TS28, RNA in situ) PMID:16602821; (TS23, RNA in situ) PMID:16602821
- Wt1: (TS22, RNA in situ) PMID:14681479
- Insl5: (TS26, RNA in situ) PMID:15226823; (TS27, RNA in situ) PMID:15226823
- Rab11fip3 (RAB11 family interacting protein 3 (class II)): (TS23, RNA in situ) PMID:17089410; (TS21, RNA in situ) PMID:17089410; 1 more
- Ppie: (TS21, RNA in situ) PMID:16033648
- Ddc: (TS22, RNA in situ) PMID:14681479
- Nxt1: (TS27, RNA in situ) PMID:16033648; (TS21, RNA in situ) PMID:16033648
- Zcchc18: (TS27, RNA in situ) PMID:16033648; (TS21, RNA in situ) PMID:16033648
- Dnai3: (TS28, RT-PCR) PMID:23341629
- Tbx3: (TS23, RNA in situ) PMID:16602821; (TS27, knock-in reporter) PMID:37126314; 4 more
- Sp1: (TS26, immunohistochemistry) PMID:14576192
- Ctps2: (TS22, RNA in situ) PMID:14681479
- Bahcc1 (BAH domain and coiled-coil containing 1): (TS23, RNA in situ) PMID:16602821; (TS28, RNA in situ) PMID:16602821
- Ret: (TS27, RNA in situ) PMID:15618518; (TS21, RT-PCR) PMID:30333037; 1 more
- Cemip (cell migration inducing protein, hyaluronan binding): (TS28, RNA in situ) PMID:16602821
- Dgcr6: (TS23, RNA in situ) PMID:16602821; (TS28, RNA in situ) PMID:16602821
- Tmx3: (TS22, RNA in situ) PMID:20485507; (TS24, RNA in situ) PMID:20485507; 1 more
- Mab21l2: (TS22, RNA in situ) PMID:10495284; (TS22, RNA in situ) PMID:10556287; 4 more
- Rgs5: (TS28, knock-in reporter)
- Pgam2: (TS21, RT-PCR) PMID:30333037; (TS22, RNA in situ) PMID:14681479
- Cox5a: (TS22, RNA in situ) PMID:14681479
- Tph1: (TS28, RNA in situ) PMID:16602821; (TS23, RNA in situ) PMID:16602821
- Zfp385a: (TS28, RNA in situ) PMID:16602821; (TS23, RNA in situ) PMID:16602821; 1 more
- Slc12a9 (solute carrier family 12 (potassium/chloride transporters), member 9): (TS22, RNA in situ) PMID:14681479
- Set: (TS28, RNA in situ) PMID:15226823
- Islr2: (TS22, RNA in situ) PMID:14681479; (TS21, RT-PCR) PMID:30333037
- Gmeb1: (TS27, RNA in situ) PMID:15226823
- Sox17: (TS23, RNA in situ) PMID:16602821; (TS28, RNA in situ) PMID:16602821
- Lyn: (TS24, immunohistochemistry)
- Pnrc1: (TS22, RNA in situ) PMID:14681479
- Tars3: (TS22, RNA in situ) PMID:14681479
- Tug1: (TS24, northern) PMID:15797018; (TS28, northern) PMID:15797018; 7 more
- Cdk1: (TS22, RNA in situ) PMID:14681479
- Zfp593: (TS21, RNA in situ) PMID:15618518; (TS28, RNA in situ) PMID:15226823
- Galnt18: (TS22, RNA in situ) PMID:14681479
- Hgh1: (TS28, RNA in situ) PMID:16602821; (TS23, RNA in situ) PMID:16602821
- Gpx3: (TS22, RNA in situ) PMID:14681479
- Kif15: (TS26, RNA in situ) PMID:15226823; (TS27, RNA in situ) PMID:15226823; 1 more
- Foxd2: (TS21, RNA in situ) PMID:15618518
- Foxp2: (TS23, RNA in situ) PMID:16602821; (TS28, RNA in situ) PMID:16602821
- Snrk: (TS28, RNA in situ) PMID:16602821
- Septin3: (TS28, RNA in situ) PMID:16602821
- Ppp6r2: (TS28, RNA in situ) PMID:16602821; (TS23, RNA in situ) PMID:16602821
- Lrat: (TS28, RT-PCR) PMID:26876013
- Rptor: (TS28, RNA in situ) PMID:16602821; (TS23, RNA in situ) PMID:16602821
- Zfp36l2: (TS28, RT-PCR) PMID:15163632
- Prss8: (TS28, RT-PCR) PMID:20152175
- Rpgr: (TS28, western) PMID:15723066
- Rorc: (TS21, RNA in situ) PMID:15618518
- Cyp7b1: (TS24, RT-PCR) PMID:31609468; (TS28, RT-PCR) PMID:31609468; 1 more
- Tesk2: (TS22, RNA in situ) PMID:14681479
- Tnmd: (TS28, RT-PCR) PMID:12714610; (TS25, RNA in situ) PMID:11357195
- Rhbdd2: (TS28, RT-PCR) PMID:23386608; (TS28, western) PMID:23386608; 7 more
- Akap12: (TS28, RNA in situ) PMID:16602821; (TS23, RNA in situ) PMID:16602821
- Ppargc1b: (TS27, RNA in situ) PMID:16033648; (TS21, RNA in situ) PMID:16033648
- Fdft1: (TS22, RNA in situ) PMID:14681479; (TS23, RNA in situ) PMID:21267068
- Dbn1: (TS27, RT-PCR) PMID:31609468; (TS24, RT-PCR) PMID:31609468; 1 more
- Dusp14: (TS22, RNA in situ) PMID:14681479; (TS28, RNA in situ) PMID:16602821; 1 more
- Tmem176a: (TS28, RT-PCR) PMID:23341629
- Flrt2 (fibronectin leucine rich transmembrane protein 2): (TS28, RNA in situ) PMID:16602821
- Ankrd33b (ankyrin repeat domain 33B): (TS28, RT-PCR) PMID:15163632; (TS24, RNA in situ) PMID:15226823; 1 more
- Cdc42ep1: (TS23, RNA in situ) PMID:16602821; (TS28, RNA in situ) PMID:16602821
- Tdrd7: (TS27, RNA in situ) PMID:16033648
- Zfp862-ps: (TS21, RNA in situ) PMID:15618518
- Metrnl: (TS28, RNA in situ) PMID:16602821; (TS23, RNA in situ) PMID:16602821
- Kmt2e: (TS22, RNA in situ) PMID:14681479
- Klf16: (TS27, RT-PCR) PMID:27402841; (TS28, immunohistochemistry) PMID:27402841
- Gna14: (TS28, RT-PCR) PMID:23341629
- Lpin2: (TS27, RNA in situ) PMID:15226823; (TS28, RNA in situ) PMID:15226823
- Slc1a3: (TS28, immunohistochemistry) PMID:18816825; (TS28, RT-PCR) PMID:8601800; 1 more
- Gmppb: (TS22, RNA in situ) PMID:14681479
- Cdh7: (TS28, RNA in situ) PMID:25126785
- Pou3f4: (TS23, RNA in situ) PMID:16602821; (TS28, RNA in situ) PMID:16602821
- Bcl6: (TS28, RT-PCR) PMID:23341629; (TS28, RNA in situ) PMID:16602821
- Gstp1: (TS23, RNA in situ) PMID:16602821; (TS28, RNA in situ) PMID:16602821
- Fxn (frataxin): (TS20, RNA in situ) PMID:9241270
- Zbtb16 (zinc finger and BTB domain containing 16): (TS22, RNA in situ) PMID:7623123; (TS22, RNA in situ) PMID:14681479; 1 more
- Rax: (TS19, RNA in situ) PMID:9096350; (TS27, northern) PMID:9096350; 10 more
- Nefm (neurofilament, medium polypeptide): (TS20, RNA in situ) PMID:17444492; (TS22, RT-PCR) PMID:14973295; 1 more
- Fgf11 (fibroblast growth factor 11): (TS28, RNA in situ) PMID:16602821; (TS23, RNA in situ) PMID:16602821
- Tmem9: (TS23, RNA in situ) PMID:16602821; (TS28, RNA in situ) PMID:16602821
- Cpeb4: (TS27, RNA in situ) PMID:16033648; (TS21, RNA in situ) PMID:16033648
- Asns (asparagine synthetase): (TS23, RNA in situ) PMID:21267068
- Amer2: (TS21, RNA in situ) PMID:20503382; (TS26, RNA in situ) PMID:20503382
- Gdi2: (TS27, RNA in situ) PMID:7543319; (TS22, RNA in situ) PMID:14681479
- Srsf5: (TS21, RNA in situ) PMID:16033648; (TS27, RNA in situ) PMID:16033648
- Med26: (TS28, RNA in situ) PMID:16602821
- Mccc1: (TS22, RNA in situ) PMID:14681479
- H3f3a: (TS27, RNA in situ) PMID:15226823; (TS28, RNA in situ) PMID:15226823
- Mrps16: (TS28, RNA in situ) PMID:16602821; (TS23, RNA in situ) PMID:16602821
- Fscn2: (TS28, RT-PCR) PMID:19343791
- Ssrp1: (TS27, RNA in situ) PMID:15618518; (TS21, RNA in situ) PMID:15618518
- Dhcr24 (24-dehydrocholesterol reductase): (TS22, RNA in situ) PMID:14681479; (TS23, RNA in situ) PMID:16602821; 1 more
- Ppih: (TS28, RNA in situ) PMID:16602821
- Adam11 (a disintegrin and metallopeptidase domain 11): (TS28, RNA in situ) PMID:12088751; (TS28, RNA in situ) PMID:16602821; 2 more
- Ets1: (TS21, RNA in situ) PMID:15618518
- Sil1: (TS20, immunohistochemistry) PMID:16282978
- Cdh9: (TS28, RT-PCR) PMID:25126785
- Smc4: (TS22, RNA in situ) PMID:14681479
- Pms2: (TS28, RNA in situ) PMID:15226823
- Fdps (farnesyl diphosphate synthetase): (TS22, RNA in situ) PMID:14681479; (TS23, RNA in situ) PMID:21267068
- Zmat2: (TS21, RNA in situ) PMID:15618518
- Usp33: (TS27, RNA in situ) PMID:15226823; (TS26, RNA in situ) PMID:15226823
- Taf6: (TS28, RT-PCR) PMID:31609468; (TS24, RT-PCR) PMID:31609468; 1 more
- Meis2 (Meis homeobox 2): (TS27, RNA in situ) PMID:15618518; (TS23, immunohistochemistry) PMID:17729288; 4 more
- Cryzl1: (TS22, RNA in situ) PMID:14681479
- Kifc5b: (TS22, RNA in situ) PMID:14681479
- Abhd5: (TS23, RNA in situ) PMID:16602821; (TS28, RNA in situ) PMID:16602821
- Lix1: (TS22, RNA in situ) PMID:14681479
- Suclg2: (TS22, RNA in situ) PMID:14681479
- Htr3a: (TS28, RNA in situ) PMID:16602821
- Tmem59: (TS28, RNA in situ) PMID:15226823; (TS26, RNA in situ) PMID:15226823; 1 more
- Pnoc: (TS23, RNA in situ) PMID:16602821; (TS28, RNA in situ) PMID:16602821
- Rps6ka3: (TS28, RNA in situ) PMID:16602821; (TS23, RNA in situ) PMID:16602821
- Map3k2 (mitogen-activated protein kinase kinase kinase 2): (TS23, RNA in situ) PMID:16602821; (TS28, RNA in situ) PMID:16602821; 1 more
- Abca3: (TS23, RNA in situ) PMID:21267068
- Snhg11: (TS26, RNA in situ) PMID:15226823; (TS24, RNA in situ) PMID:15226823; 1 more
- Zfhx4: (TS21, RNA in situ) PMID:15618518
- Cnih1: (TS22, RNA in situ) PMID:14681479
- Scaf4: (TS22, RNA in situ) PMID:14681479
- Rbm38: (TS27, RNA in situ) PMID:16033648; (TS21, RNA in situ) PMID:16033648
- Calu: (TS28, RNA in situ) PMID:16602821; (TS23, RNA in situ) PMID:16602821
- Adss1: (TS28, RT-PCR) PMID:23341629
- Dok4: (TS23, RNA in situ) PMID:16602821; (TS28, RNA in situ) PMID:16602821
- Nol8: (TS27, RNA in situ) PMID:16033648; (TS21, RNA in situ) PMID:16033648
- Rnf220 (ring finger protein 220): (TS21, RNA in situ) PMID:15618518
- Tbr1: (TS25, knock-in reporter) PMID:30995485; (TS25, RT-PCR) PMID:30995485; 5 more
- Sdhc: (TS22, RNA in situ) PMID:14681479
- Rundc3a: (TS24, RT-PCR) PMID:31609468; (TS27, RT-PCR) PMID:31609468; 1 more
- Rhbdl3: (TS28, RNA in situ) PMID:16602821
- Epyc: (TS28, RNA in situ) PMID:16602821; (TS23, RNA in situ) PMID:16602821
- Clptm1l: (TS28, RT-PCR) PMID:23341629
- Efna4: (TS28, RNA in situ) PMID:16602821
- Abtb2: (TS21, RNA in situ) PMID:15618518
- Chrm1: (TS28, RNA in situ) PMID:16602821; (TS23, RNA in situ) PMID:16602821
- Tmx2: (TS23, RNA in situ) PMID:21267068
- Foxd1: (TS24, RNA in situ) PMID:19004857; (TS19, RNA in situ) PMID:7815060; 6 more
- Cpz: (TS22, RNA in situ) PMID:14681479
- Tceanc2: (TS28, RNA in situ) PMID:16602821; (TS23, RNA in situ) PMID:16602821
- Prkcd: (TS28, RNA in situ) PMID:16602821; (TS23, RNA in situ) PMID:16602821
- Pcdh12: (TS28, RNA in situ) PMID:16602821
- Adgre5: (TS28, knock-in reporter)
- Laptm4b: (TS28, RNA in situ) PMID:15226823
- Evx1 (even-skipped homeobox 1): (TS28, RNA in situ) PMID:16602821; (TS23, RNA in situ) PMID:16602821; 1 more
- Ccnt1 (cyclin T1): (TS28, RNA in situ) PMID:16602821; (TS23, RNA in situ) PMID:16602821
- Alk: (TS28, RNA in situ) PMID:16602821; (TS22, immunohistochemistry) PMID:16458083; 1 more
- Pakap: (TS28, RT-PCR) PMID:15969763; (TS28, RNA in situ) PMID:15226823; 1 more
- Prmt2: (TS22, RNA in situ) PMID:14681479
- Th (tyrosine hydroxylase): (TS28, immunohistochemistry) PMID:22407321; (TS28, RNA in situ) PMID:16602821; 2 more
- Acad11 (acyl-Coenzyme A dehydrogenase family, member 11): (TS28, RNA in situ) PMID:16602821
- Fem1b (fem 1 homolog b): (TS23, RNA in situ) PMID:16602821; (TS28, RNA in situ) PMID:15226823; 1 more
- Pald1: (TS28, RT-PCR) PMID:22354871
- Bmp6: (TS26, RNA in situ) PMID:15226823; (TS28, RNA in situ) PMID:16602821; 1 more
- Plxna3: (TS28, RNA in situ) PMID:16602821; (TS23, RNA in situ) PMID:16602821; 2 more
- Kif5a: (TS22, RNA in situ) PMID:14681479; (TS28, RNA in situ) PMID:16602821; 1 more
- Polr2a: (TS28, RNA in situ) PMID:15226823; (TS27, RNA in situ) PMID:15226823
- mt-Atp6: (TS23, RNA in situ) PMID:21213027; (TS22, RNA in situ) PMID:14681479
- Rrm2 (ribonucleotide reductase M2): (TS23, RNA in situ) PMID:21267068; (TS22, RNA in situ) PMID:14681479
- Wnt3a: (TS23, RNA in situ) PMID:16602821; (TS28, RNA in situ) PMID:15226823; 1 more
- Rbl2: (TS27, western) PMID:15939381; (TS23, RT-PCR) PMID:15939381; 11 more
- Cntn1: (TS26, immunohistochemistry) PMID:17722031; (TS27, immunohistochemistry) PMID:17722031; 3 more
- Cdc42ep4: (TS23, RNA in situ) PMID:16602821; (TS28, RNA in situ) PMID:16602821
- Mbnl1: (TS28, RT-PCR) PMID:15163632
- Hapstr1 (HUWE1 associated protein modifying stress responses): (TS24, RNA in situ) PMID:15226823
- Vsx2: (TS23, western) PMID:39610658; (TS28, RT-PCR) PMID:15939381; 19 more
- Per2: (TS28, RNA in situ) PMID:16602821; (TS22, RNA in situ) PMID:14681479; 1 more
- Gabrr2 (gamma-aminobutyric acid type A receptor subunit rho 2): (TS28, RT-PCR) PMID:11520487; (TS28, RNA in situ) PMID:16602821; 1 more
- Arl6ip1 (ADP-ribosylation factor-like 6 interacting protein 1): (TS28, RNA in situ) PMID:15226823; (TS28, RNA in situ) PMID:16602821; 1 more
- Nedd9: (TS23, RNA in situ) PMID:21267068
- Rtn2 (reticulon 2 (Z-band associated protein)): (TS28, RNA in situ) PMID:16602821; (TS22, RNA in situ) PMID:14681479; 1 more
- Arhgap5: (TS28, RNA in situ) PMID:16602821; (TS22, RNA in situ) PMID:14681479; 2 more
- Tceal3: (TS21, RNA in situ) PMID:33100228
- Lars1: (TS22, RNA in situ) PMID:14681479
- Lypd6: (TS28, RNA in situ) PMID:16602821; (TS23, RNA in situ) PMID:16602821
- Cx3cl1: (TS28, RNA in situ) PMID:16602821
- Flt3: (TS28, RNA in situ) PMID:16602821
- Nsdhl: (TS22, RNA in situ) PMID:14681479; (TS23, RNA in situ) PMID:19631568
- C130023C23Rik: (TS28, RNA in situ) PMID:16602821
- Hnrnpr: (TS21, RNA in situ) PMID:16033648; (TS27, RNA in situ) PMID:16033648
- Pik3r1 (phosphoinositide-3-kinase regulatory subunit 1): (TS22, RNA in situ) PMID:14681479; (TS28, RNA in situ) PMID:16602821; 3 more
- Hoxd11: (TS22, RNA in situ) PMID:14681479
- Eef1a1: (TS28, RNA in situ) PMID:16602821; (TS23, RNA in situ) PMID:16602821
- H3f3b: (TS27, RT-PCR) PMID:17044933; (TS28, RT-PCR) PMID:17044933; 2 more
- Serf1: (TS28, RNA in situ) PMID:16602821
- Tube1: (TS28, RNA in situ) PMID:16602821
- Acad9: (TS22, RNA in situ) PMID:14681479
- Uhmk1: (TS21, RNA in situ) PMID:16033648
- Tmtc2: (TS23, RNA in situ) PMID:21267068
- Sez6: (TS28, RNA in situ) PMID:16602821; (TS28, immunohistochemistry) PMID:19662096; 2 more
- Pde1a (phosphodiesterase 1A, calmodulin-dependent): (TS22, RNA in situ) PMID:14681479
- Wdr13: (TS23, RNA in situ) PMID:16602821; (TS28, RNA in situ) PMID:16602821
- Ywhah: (TS22, RNA in situ) PMID:14681479; (TS23, RNA in situ) PMID:16602821; 1 more
- Gnb1: (TS27, western) PMID:20186915; (TS28, RT-PCR) PMID:15163632; 1 more
- Zfp655: (TS28, RT-PCR) PMID:23341629
- Smarcc1 (SWI/SNF related BAF chromatin remodeling complex subunit C1): (TS27, RNA in situ) PMID:15618518; (TS21, RNA in situ) PMID:15618518
- Vps72: (TS23, RNA in situ) PMID:16602821; (TS28, RNA in situ) PMID:16602821; 1 more
- Mcm7: (TS22, RNA in situ) PMID:14681479
- Pla2g4b: (TS27, RNA in situ) PMID:15226823; (TS26, RNA in situ) PMID:15226823; 1 more
- Pde4a: (TS22, RNA in situ) PMID:14681479
- Kcnj9: (TS23, RNA in situ) PMID:16602821; (TS28, RNA in situ) PMID:16602821
- Get3: (TS23, RNA in situ) PMID:21267068
- Zfp758 (zinc finger protein 758): (TS28, RNA in situ) PMID:16602821; (TS23, RNA in situ) PMID:16602821
- Hecw1: (TS22, RNA in situ) PMID:14681479
- Msi1: (TS27, RNA in situ) PMID:16033648; (TS21, RNA in situ) PMID:16033648
- Trp53: (TS28, RNA in situ) PMID:16602821; (TS28, western) PMID:22714890; 4 more
- Gabrg2: (TS28, RNA in situ) PMID:16602821
- Casp3: (TS20, immunohistochemistry) PMID:32994318; (TS25, immunohistochemistry) PMID:32994318; 9 more
- Carm1: (TS23, RNA in situ) PMID:16602821; (TS28, RNA in situ) PMID:16602821; 2 more
- Pcdhb3: (TS28, RT-PCR) PMID:18279309; (TS24, RT-PCR) PMID:18279309
- Ifi44 (interferon-induced protein 44): (TS28, RNA in situ) PMID:16602821
- Pitpnm2: (TS28, RNA in situ) PMID:15226823; (TS28, RNA in situ) PMID:16602821
- Trnau1ap: (TS21, RNA in situ) PMID:16033648; (TS27, RNA in situ) PMID:16033648
- Rnps1: (TS27, RNA in situ) PMID:16033648; (TS21, RNA in situ) PMID:16033648
- Cd24a: (TS28, RNA in situ) PMID:15226823
- Trim44: (TS28, RNA in situ) PMID:16602821
- Smo: (TS22, RT-PCR) PMID:14973295; (TS23, RNA in situ) PMID:16602821; 2 more
- Mthfd1: (TS22, RNA in situ) PMID:14681479
- Fgf3: (TS28, RT-PCR) PMID:31609468; (TS24, RT-PCR) PMID:31609468; 3 more
- Foxa3: (TS28, RNA in situ) PMID:16602821
- Limch1: (TS28, RNA in situ) PMID:16602821
- Ly6k: (TS28, RNA in situ) PMID:16602821; (TS23, RNA in situ) PMID:16602821
- Usp16: (TS22, RNA in situ) PMID:14681479
- Fblim1: (TS21, RNA in situ) PMID:15618518
- Abca2: (TS26, RNA in situ) PMID:15226823
- Hmgb3: (TS27, RNA in situ) PMID:15618518; (TS21, RNA in situ) PMID:15618518
- Chd7: (TS20, knock-in reporter) PMID:17334657; (TS19, immunohistochemistry) PMID:26670829; 5 more
- Tek (TEK receptor tyrosine kinase): (TS23, RNA in situ) PMID:16602821; (TS28, RNA in situ) PMID:16602821
- Serping1: (TS28, RT-PCR) PMID:23341629
- Atoh7 (atonal bHLH transcription factor 7): (TS20, RNA in situ) PMID:14623245; (TS21, RT-PCR) PMID:29977079; 28 more
- Drd4: (TS28, RNA in situ) PMID:16602821; (TS28, RT-PCR) PMID:15163632; 1 more
- Esrra: (TS28, RNA in situ) PMID:15226823; (TS26, RNA in situ) PMID:15226823; 2 more
- Sprr2a1: (TS28, RNA in situ) PMID:16602821
- Pdyn: (TS28, RNA in situ) PMID:16602821
- Sall4: (TS23, RNA in situ) PMID:16602821; (TS28, RNA in situ) PMID:16602821
- Hdac3 (histone deacetylase 3): (TS28, RT-PCR) PMID:30179675; (TS28, RT-PCR) PMID:28028172; 9 more
- Ephx2: (TS28, RT-PCR) PMID:23341629
- Crhr2: (TS28, RNA in situ) PMID:16602821; (TS23, RNA in situ) PMID:16602821
- Klf10: (TS23, RNA in situ) PMID:16602821; (TS28, RNA in situ) PMID:16602821
- Tfip11: (TS27, RNA in situ) PMID:16033648; (TS23, RNA in situ) PMID:21267068
- Fkbp3: (TS22, RNA in situ) PMID:14681479
- Foxc2: (TS28, RNA in situ) PMID:16602821
- Ccna2 (cyclin A2): (TS28, RNA in situ) PMID:16602821; (TS22, RNA in situ) PMID:14681479; 1 more
- Stmn3: (TS22, RNA in situ) PMID:14681479; (TS23, RNA in situ) PMID:21267068; 1 more
- Mycn (Mycn proto-oncogene, bHLH transcription factor): (TS22, RNA in situ) PMID:2031852; (TS23, knock-in reporter) PMID:24397388; 6 more
- Lamc3: (TS23, RNA in situ) PMID:16602821; (TS28, western) PMID:22222602; 2 more
- Tenm3: (TS24, RNA in situ) PMID:23028443; (TS24, RNA in situ) PMID:17803360; 3 more
- Cyp26c1: (TS24, RNA in situ) PMID:21148184
- Cartpt: (TS28, RNA in situ) PMID:15226823
